SILVER
Homo sapiens, Probes & Drugs

Targets (19):
- A2M (alpha-2-macroglobulin): binding agent
- ALB (albumin): binding agent
- CP (ceruloplasmin): binding agent
- MT1A (metallothionein 1A): binding agent
- MT1B (metallothionein 1B): binding agent
- MT1DP (metallothionein 1D, pseudogene): binding agent
- MT1E (metallothionein 1E): binding agent
- MT1F (metallothionein 1F): binding agent
- MT1G (metallothionein 1G): binding agent
- MT1H (metallothionein 1H): binding agent
- MT1HL1 (metallothionein 1H like 1): binding agent
- MT1L (metallothionein 1L (pseudogene)): binding agent
- MT1M (metallothionein 1M): binding agent
- MT1X (metallothionein 1X): binding agent
- MT2A (metallothionein 2A): binding agent
- MT3 (metallothionein 3): binding agent
- MT4 (metallothionein 4): binding agent
- MTF1 (metal regulatory transcription factor 1): binding agent
- TESMIN (testis expressed metallothionein like protein): binding agent
